Organism: Drosophila melanogaster
Source: Gene Ontology annotations
Aspect: biological process
Evidence codes: IDA direct assay; IGI genetic interaction; IMP mutant phenotype

Genes annotated directly (6):
- rasp (rasp): involved in, IMP PMID:16459296; IMP PMID:23902690
- rho (rhomboid): involved in, IDA PMID:10652272; IDA PMID:11672524; IGI with spi PMID:11672525; IDA PMID:11782411; 11 more
- rho-4 (rhomboid-4): involved in, IDA PMID:12169630; IDA PMID:25970241
- ru (roughoid): involved in, IDA PMID:12169630; IDA PMID:17304216; IDA PMID:18369317; IMP PMID:20957186; 1 more
- S (Star): involved in, IDA PMID:10652272; IGI with stet PMID:11023685; IDA PMID:11672524; IDA PMID:11782411; 8 more
- stet (stem cell tumor): involved in, IGI with grk, spi PMID:11023685; IDA PMID:11782411; IDA PMID:12169630; IGI with S PMID:18369317

GO term: epidermal growth factor receptor ligand maturation
Any process leading to the attainment of the full functional capacity of a ligand for an epidermal growth factor receptor. The ligand is functional when it can bind to and activate an epidermal growth factor receptor.
Identifier: GO:0038004
Synonyms: EGFR ligand maturation
Parent terms: is a peptide hormone processing
